cardiac endothelial to mesenchymal transition
Sus scrofa, Gene Ontology annotations

A transition where a cardiac endothelial cell loses apical/basolateral polarity, severs intercellular adhesive junctions, degrades basement membrane components and becomes a migratory mesenchymal cell. Endocardial cells (specialized endothelial cells that line the heart) undergo EndMT, and give rise to mesenchymal cells necessary for proper heart development. EndMT, specifically generates valve progenitor cells that give rise to the mitral and tricuspid valves. EndMT also contributes to endocardial cushion formation, as well as to generation of cardiac fibroblasts and smooth muscle cells, but not cardiac myocytes.

Identifier: GO:0140074
Synonyms: EndMT; EndoMT
Parent terms: is a mesenchymal cell differentiation
Aspect: biological process
Evidence codes: IEA electronic annotation

Genes annotated directly (1):
- SEMA3C (semaphorin 3C): involved in, IEA
